# hsa-miR-875-3p

Organism: Homo sapiens
Source: Harmonizome dataset TargetScan Predicted Conserved microRNA Targets
Set type: microRNA
Association: target gene-microRNA associations predicted using conserved miRNA seed sequences
Measurement: association by computational motif search

Genes (695):
MPZ, GDPD1, ETS1, FLG2, GPR161, RASGRP2, RNF180, SUB1, GPD1, HACD1, RNF20, NDRG1, SCN5A, PARP9, TFAP2D, SLC4A9, NDFIP2, TTLL5, UST, ZYX, HOXC10, MED17, RCBTB1, BDP1, RNF8,
TCFL5, FLRT3, MLLT3, ATP13A3, TMEM74, ARHGAP35, MOB1A, ADAMTS5, TTC28, MAP1B, CD34, OR51E2, TIGAR, ZNF654, ETF1, UBTD2, SYNPR, EIF2B1, RSPH4A, MGST3, EVC2, CD40LG, HPS3, C1orf50, CNTNAP2,
SEPTIN6, YAF2, IL2RA, GFM1, FNBP1, AFF3, OPA1, HOXD9, POP4, SDK2, LENG8, TRIT1, LAIR1, RNF114, CD53, MCC, IQCB1, LHX9, DNAJB1, SH3BGR, ETV5, GPR12, ZEB2, ZSCAN9, TWIST1,
RFTN2, SOST, CTDSPL, GTPBP3, KDM6A, PBOV1, PSIP1, SMURF2, DDI1, COL4A3, KCNA3, C1QTNF1, RALBP1, CPXCR1, CAPRIN1, QTMAN, KCNN4, KLHL12, MMAA, SMC6, ANKRD45, MICAL2, KRT2, PTCH1, ZNRF2,
CRAMP1, PUM1, MXD1, ITCH, CDYL2, GALNT2, TMEM196, RNF182, CDX2, INHBE, FFAR3, BPGM, TIAM1, ASB7, EDA, SYT9, SOX6, CYP7A1, MBNL2, VMA12, KAT6A, BTAF1, BECN1, TCF20, KCNIP1,
MAPRE2, HDAC8, SP100, CCDC183, PAPOLG, MYO5A, NUMBL, UGGT1, EIF2S1, ZC3H12C, FOXO1, CLRN1, EGLN3, OTOP2, GABRE, ORC2, VIM, CHRNA10, NKRF, C2CD4B, MSI1, CENPB, RBM12, SLC30A4, FGFBP2,
SENP6, MEGF10, SLC4A8, RPS6KA2, ZNF502, MIER1, ZNF512B, ATP2B1, FECH, SPTSSA, USP38, CBX6, STIM2, TFDP2, CCDC39, PSMA5, DESI1, CD109, OGT, GATAD1, SSR2, CHST8, TWNK, CHD5, TRIM39,
ELF5, SCEL, DEUP1, TSC22D3, ADRB1, RNF10, KDM5B, STX16, RFFL, TIGD6, PRRC2C, CNOT2, RNF41, SLC2A12, B4GALT1, ATP6V1A, IRAK2, FXR1, SSH1, MID1, LYRM1, RPL15, PLEKHA8, NAMPT, IKZF4,
RASA1, NOL6, WDR45B, SLC5A12, SRD5A2, TMEM64, FBXO42, AIRIM, NR4A2, MYPN, TOB2, SPIN1, U2SURP, BRCA2, FOXL2NB, NIPAL4, BSN, SCARA3, DNM3, SPRED1, STAT3, LRP3, TMPPE, FUT6, RIOK3,
GGA3, NEUROD1, ATXN10, CALR, HIPK2, PRPS2, AGO3, ACSL5, CACYBP, SHQ1, SLAMF6, AMER2, ARFGEF2, SLC2A4RG, FFAR4, OSTM1, BRMS1L, ST6GAL2, C5orf46, ADAM12, PDIA6, ZNF365, CWC25, CEP85L, MANSC1,
ICE2, LINC02898, LCP1, CEP170, UTY, KIF3A, TMPRSS11BNL, NOD2, TNF, RLIM, NAA16, IGFBP3, OAF, PDCL, GCH1, TMEM231, PRR15L, DLL4, NKX3-1, GNA13, SCYL3, PTBP1, TNK2, UBN1, CLLU1-AS1,
TVP23C, INTS14, MYSM1, FAT3, IL17A, XPR1, SNRNP27, NWD1, NAP1L1, GPAT4, CASD1, POU2F1, CHCHD3, TMBIM6, PSMD10, ARMC8, HLA-DRA, SEC61A2, SNX21, CCND1, VCAN, ANKRD28, CHAMP1, FRAS1, PDCD1LG2,
TTLL6, RAB2A, MSS51, LITAF, LRRC19, SNX27, TMEM222, PLPBP, EMX1, MELTF, TMEM70, CELF1, MEIS2, C5orf22, PAX5, UVRAG, CTNND2, UROD, CDK6, XKR6, NFKBID, KLHL18, CHD1, PRDM12, OSBP2,
ZHX2, NIT1, PACSIN1, CILK1, ESRRG, TLK1, CSRNP3, YOD1, RERE, ARG2, ZC3H4, SRPRB, IPO7, IL6ST, TM9SF3, SUDS3, CNNM1, NBEA, TWF1, FBXL16, LRPPRC, NFAT5, STRN4, SEMA4D, RAP2B,
TXNDC15, CDC42EP4, SRL, GJC1, KRT85, JUN, CTTNBP2NL, TMOD2, DLGAP2, LRRTM3, SMARCAD1, ELMO1, GZF1, ZNF664, DRP2, FOXL1, NXPE3, ZNF134, NRP2, CENPO, MXD4, NCOA3, ULK2, LRRC3, COXFA4,
THY1, KRTAP11-1, LARP1, TAPT1, SGMS1, DCAF7, NAV2, NIPBL, WWP2, ZNF26, SPRY3, CACNA1I, ZBTB8B, GCLC, NAPG, THAP5, GUCA2A, PHF21A, HS6ST3, MTDH, MAT2A, UBE2R2, MDGA2, SORCS1, SLC6A4,
SLC38A2, SAR1B, PRKAR1A, PCGF3, NOCT, SLC6A6, RBBP4, PDCD4, STAT2, USP7, BTRC, BIK, SRPX2, CTIF, SMG1, SPIB, GTPBP1, INPP5A, ABHD2, KCTD5, SMYD5, KDELR3, CTDSP2, GPR158, TSC1,
STMN4, GNG2, PALM2AKAP2, NCOA1, RBM17, TMEM182, RNF141, SPEF1, LRCH1, PIM1, ERG28, GLG1, PTGS1, HEG1, NOS3, NMT1, OR51E1, POU2F2, NECAB1, PRDM8, RTN4R, SLC17A7, IP6K2, WNT2, KCND2,
RIC8A, SLITRK1, NRXN2, PACSIN2, IQSEC1, PHACTR2, SLC11A1, BCL11A, TVP23A, MSRB3, WAPL, MIPOL1, BACH2, EGFLAM, NKIRAS2, NKD1, PHF14, SLC32A1, BNC2, MTX1, CALCR, GPD2, TEN1, PTPN3, RYBP,
CXCL14, TMEM185B, NINJ1, SELP, NALF2, NDC1, KDM5C, ZIC1, METAP1, RC3H1, GNAI2, LTN1, HSDL2, ARL3, PHC2, DUSP5, ALX4, TCF7, RIMS4, RAB11FIP2, TRIM62, CELF2, SYNCRIP, CLCN6, LDLRAD2,
PEX26, MIMS2, CD28, TP63, MARCKS, IGF2BP1, DNAAF9, AEBP2, H6PD, PTPA, ZBTB9, TRAPPC10, PRMT2, TOMM40L, PPP2R2A, NOTCH3, PTPN7, ELAVL1, CIT, WDR1, FZD7, PHLDA1, EGR3, PPM1F, NRAS,
ARHGAP42, ARL4C, GRIA3, CUX2, TYSND1, PDPK1, CASC3, DLG4, KPNA6, TMED5, SLC49A4, CACNG2, CTNND1, SYT2, C1orf115, RTL5, PURA, C18orf63, MARCHF3, PRSS23, KLHL24, CBFA2T2, SMARCD1, SSH2, ASXL2,
TFRC, ZNF148, RPP14, PHLPP2, SYT14, C1orf198, NTM, RAB35, TRIM59, STC2, TRAF1, SZRD1, ZNF275, SMURF1, MKLN1, TGFBR3, STUM, TENT5C, SNHG28, F11R, ODR4, PHF19, NFIB, ACAN, TMED10,
CBL, MED29, CREBZF, ZNF398, PGR, SYT13, BCLAF1, HRH1, SMAD4, PCDH19, MED12L, NOL4L, AGFG2, ZMYM2, FAM120C, JADE1, ZNF24, TBC1D20, PI15, ONECUT2, NCALD, TSPAN33, MTUS1, ERBB4, UBE3B,
IGF1R, ZBTB40, THRB, TMEM132E-DT, SLC23A2, ZNF81, KDM2A, SLC25A25, NUCKS1, MTUS2, NFAM1, LRATD1, HDAC4, ARK2N, PLEKHM3, C21orf91, PPP1R3B, SLC6A17, AGFG1, RAB3B, SAMD5, MAP3K13, MMP16, TANC2, SYNRG,
ARHGAP28, ZBTB44, ZNRF3, XIAP, TAOK1, KSR2, TMF1, PHC3, VGLL3, PHIP, HNRNPA3, KCNA6, AKAP19, RIMS3, NLN, PTPN14, NUFIP2, REEP3, DIP2B, DCX, FMN1, NR2C2, ACVR2B, RAB31, CALN1,
DLG2, UBN2, SORBS1, TMEM26, BICRAL, ZC3H7B, TMEM63C, DHTKD1, FGD6, CHST3, DCP2, LPIN2, SH3TC2, APBB2, SELENOI, ARHGEF12, SLC7A14, ZMAT3, NTN1, MACC1, GNL1, SH3PXD2A, IL21R, ARMH3, RIMKLA,
ATOH8, STXBP4, RGS5, CHIC1, AK4, RALGAPB, LRRC55, IL17RD, NACC2, CDC50A, NIPA1, DSTYK, PELI2, AKAP13, MLEC, EVI5, POTEM, TAP2, ENTPD7, RICTOR

Link: http://www.targetscan.org/cgi-bin/targetscan/vert_70/targetscan.cgi?mirg=hsa-miR-875-3p
